Organism: Homo sapiens
Source: Enrichr library COMPARTMENTS Curated 2025
Set type: proteins located in a subcellular compartment
Resource: https://compartments.jensenlab.org/Search

Genes (22):
- PDZD8 (PDZ domain containing 8)
- TMX2 (thioredoxin related transmembrane protein 2)
- RAB32 (RAB32, member RAS oncogene family)
- TMEM41B (transmembrane protein 41B)
- TOMM40 (translocase of outer mitochondrial membrane 40)
- BCAP31 (B cell receptor associated protein 31)
- RAB38 (RAB38, member RAS oncogene family)
- STX17 (syntaxin 17)
- TMX1 (thioredoxin related transmembrane protein 1)
- CLCC1 (chloride channel CLIC like 1)
- AHCYL1 (adenosylhomocysteinase like 1)
- ACSL4 (acyl-CoA synthetase long chain family member 4)
- VPS13A (vacuolar protein sorting 13 homolog A)
- BCL2L10 (BCL2 like 10)
- CANX (calnexin)
- MBOAT7 (membrane bound acylglycerophosphatidylinositol O-acyltransferase MBOAT7)
- TOMM20 (translocase of outer mitochondrial membrane 20)
- FATE1 (fetal and adult testis expressed 1)
- SERAC1 (serine active site containing 1)
- ZFYVE1 (zinc finger FYVE-type containing 1)
- EIF2AK3 (eukaryotic translation initiation factor 2 alpha kinase 3)
- ATAD3A (ATPase family AAA domain containing 3A)

Gene set: MITOCHONDRIA-ASSOCIATED ENDOPLASMIC RETICULUM MEMBRANE
